CRD-mediated mRNA stabilization
Gallus gallus, Gene Ontology annotations

An mRNA stabilization process in which one or more RNA-binding proteins associate with a sequence in the open reading frame called the coding region instability determinant (CRD).

Identifier: GO:0070934
Synonyms: coding region determinant-mediated mRNA stabilization
Parent terms: is a mRNA stabilization
Aspect: biological process
Evidence codes: IBA biological aspect of ancestor; IEA electronic annotation; ISS sequence or structural similarity

Genes annotated directly (4):
- CSDE1 (cold shock domain containing E1): involved in, IBA; IEA
- IGF2BP1 (insulin like growth factor 2 mRNA binding protein 1): involved in, IBA; IEA; ISS
- IGF2BP2 (insulin like growth factor 2 mRNA binding protein 2): involved in, IBA; IEA
- IGF2BP3 (insulin like growth factor 2 mRNA binding protein 3): involved in, IBA; IEA; ISS

Genes annotated directly: involved in, IEA (4):
- HNRNPD (heterogeneous nuclear ribonucleoprotein D)
- HNRNPU (heterogeneous nuclear ribonucleoprotein U)
- PAIP1 (poly(A) binding protein interacting protein 1)
- YBX1 (Y-box binding protein 1)
